peptide modification
Gallus gallus, Gene Ontology annotations

The covalent alteration of one or more amino acid residues within a peptide, resulting in a change in the properties of that peptide.

Identifier: GO:0031179
Parent terms: is a peptide metabolic process
Child terms with annotated genes: peptide amidation (1)
Aspect: biological process
Evidence codes: IEA electronic annotation

Genes annotated directly (2):
- LANCL1 (LanC like 1): involved in, IEA
- LANCL2 (LanC like 2): involved in, IEA

Further genes annotated to more specific terms (1):
PAM
